# axo-dendritic transport

Organism: Gallus gallus
Source: Gene Ontology annotations
Aspect: biological process
Evidence codes: IBA biological aspect of ancestor; IEA electronic annotation

The directed movement of organelles or molecules along microtubules in neuron projections.

Genes annotated directly (1):
- SPG11 (vesicle trafficking associated, spatacsin): involved in, IBA; IEA

Further genes annotated to more specific terms (44):
BLOC1S1, NETO1, MAP1A, HIF1A, AP3M2, STAU2, STAU1, AP3D1, AP3M1, SYBU, RAB21, ARL8A, BLOC1S5, KIF1A, HSBP1, AP3B2, PAFAH1B1, ARL8B, KIF1B, HSPB1, NEFL, SFPQ, RAB17, KIF2A, BLOC1S6,
DTNBP1, ARL8BL, TMEM230, ACTR10, BLOC1S2, NEFH, KIF5B, PURA, MGARP, A0A8V0Z6U3, DLG2, ARMC10, LOC107050879, AP3S1, DYNC1H1, SPAST, ACTR10L, HNRNPU, A0A8V0YM68

Identifier: GO:0008088
Parent terms: is a transport along microtubule
Child terms with annotated genes: axonal transport (37); dendritic transport (8); axo-dendritic protein transport (5)
